intracellular phosphate ion homeostasis
Caenorhabditis elegans, Gene Ontology annotations

A homeostatic process involved in the maintenance of a steady state level of phosphate ions within a cell.

Identifier: GO:0030643
Synonyms: cellular phosphate ion homeostasis; intracellular Pi homeostasis
Parent terms: is a phosphate ion homeostasis; is a intracellular chemical homeostasis
Aspect: biological process
Evidence codes: IBA biological aspect of ancestor

Genes annotated directly (1):
- Y39A1A.22 (Xenotropic and polytropic retrovirus receptor 1 homolog): involved in, IBA
